TG(18:1(11Z)/22:5(7Z,10Z,13Z,16Z,19Z)/22:4(7Z,10Z,13Z,16Z))
Homo sapiens, Harmonizome dataset HMDB Metabolites of Enzymes

Link: http://www.hmdb.ca/metabolites/HMDB49651
Set type: metabolite
Association: protein-metabolite associations by manual literature curation
Measurement: association by literature curation

Genes (34):
APOE, LPL, LIPF, PNLIP, MGLL, PLB1, LIPC, LIPE, PNLIPRP1, CD36, MTTP, MOGAT3, LIPA, CPT2, SLC27A1, CES1, P4HB, PNPLA3, CPT1A, CEL, APOC3, MOGAT1, CETP, APOA5, PNPLA4,
DGAT2, APOA4, DGAT1, CPT1B, APOA1, MOGAT2, APOB, PNLIPRP2, LIPG
